Organism: Homo sapiens
Source: miEAA, NPInter precursor

microRNAs (1):
hsa-mir-107

microRNA set: NONHSAG011225
